MP_SMALL_SCAPULA
Mus musculus, MSigDB 2026.2.Mm, Mammalian Phenotype Ontology

reduced size of either or both of the large, flat bones of the back part of the shoulder

Exact source: MP:0004343

Members (17):
Bmper, Bpnt2, Cacna1s, Chst11, Fgfr2, Hapln1, Ihh, Lmx1b, Nabp2, Npr2, Pds5b, Postn, Sox9, Tbx15, Tent5a, Tnni2, Zeb1
